GO term: site of polarized growth
Species: Candidozyma auris
Database: Gene Ontology annotations
Description: Any part of a cell where non-isotropic growth takes place.
Identifier: GO:0030427
Parent terms: is a cellular anatomical structure
Child terms with annotated genes: growing cell tip (18); mating projection tip (20)
Aspect: cellular component
Evidence codes: IEA electronic annotation

Genes annotated directly (3):
- B9J08_000269: located in, IEA
- B9J08_000417: located in, IEA
- FKS1: located in, IEA

Further genes annotated to more specific terms (33):
- B9J08_000587
- B9J08_000067
- B9J08_005367
- B9J08_000561
- B9J08_003220
- B9J08_003480
- B9J08_004936
- B9J08_002611
- B9J08_000822
- B9J08_002608
- B9J08_000131
- B9J08_004456
- TAO3
- B9J08_001780
- B9J08_000810
- RHO1 (Rho family GTPase RHO1)
- B9J08_004902
- B9J08_002876
- B9J08_005213
- CDC25
- ACT1 (actin)
- B9J08_002203
- B9J08_000384
- B9J08_003828
- B9J08_002838
- GLC7 (type 1 serine/threonine-protein phosphatase catalytic subunit GLC7)
- B9J08_002109
- RAS1 (Ras family GTPase RAS1)
- B9J08_000492
- XOG1 (glucan 1,3-beta-glucosidase)
- B9J08_003471
- B9J08_002261
- ELM1
